advanced sleep phase syndrome 2
Homo sapiens, Rat Genome Database disease ontology annotations

An advanced sleep phase syndrome that has material basis in heterozygous mutation in the CSNK1D gene on chromosome 17q25.

Identifier: DOID:0110012
Synonyms: familial advanced sleep phase syndrome 2; FASPS2
Parent terms: is a advanced sleep phase syndrome
Evidence codes: IAGP association of genotype and phenotype

Genes annotated directly (1):
- CSNK1D (casein kinase 1 delta): IAGP from ClinVar; IAGP from OMIM
